Organism: Mus musculus
Source: Mouse Genome Informatics, Mammalian Phenotype annotations of single-gene genotypes

Genes whose perturbation gives this phenotype (2):
- Gsc (goosecoid homeobox): Gsc<tm1Pgr>/Gsc<tm1Pgr> PMID:9533949
- Phex (phosphate regulating endopeptidase homolog, X-linked): Phex<Ska1>/Phex<+> PMID:12414538; Phex<Ska1>/Y PMID:12414538

Phenotype: abnormal obturator foramen morphology
any structural anomaly of the large opening created by the ischium and pubis bones of the pelvis through which nerves and blood vessels pass
Identifier: MP:0030828
Synonyms: abnormal foramen obturatorium morphology
Parent terms: is a abnormal pelvic girdle bone morphology
